Organism: Homo sapiens
Source: Probes & Drugs

Targets (10):
- TGR: biochemical pActivity 4.35
- MAPT (microtubule associated protein tau): biochemical pActivity 4.55
- LMNA (lamin A/C): biochemical pActivity 4.6
- HTT (huntingtin): biochemical pActivity 4.9
- PDLIM7 (PDZ and LIM domain 7): cellular pActivity 5.08
- JAK2 (Janus kinase 2): cellular pActivity 5.33
- SIK1 (salt inducible kinase 1): biochemical pActivity 9.15
- SIK2 (salt inducible kinase 2): biochemical pActivity 9.0
- RORC (RAR related orphan receptor C): biochemical pActivity 4.62
- SIK3 (SIK family kinase 3): biochemical pActivity 8.66

Compound: PD233086
